# HOXB8 (homeobox B8)

Organism: Homo sapiens
Source: ChEA3 tissue library, lymphatic
Content: genes co-expressed with the factor in samples of this tissue

Co-expressed genes (300):
CLDN11, CACNG6, POLR3G, CTD-2135J3.4, IGF2BP2, ADGRL4, EHD2, HMGA1P1, COX6A1P2, MRPL50P2, HHIP, ROBO4, PLBD2, SNRPEP4, FTH1P15, DDAH1, CHCHD4P4, PSMD12P1, AC009065.1, WNK4, RP11-403B2.10, RP13-444K19.1, RP11-212D19.4, HSP90AB2P, LAMP3,
RPSAP73, PTX3, GS1-184P14.2, ATP6V1G3, SORBS2, RPL6P27, RPL37P6, PRSS23, RPL13AP5, RP3-399J4.2, RPL36AP55, RP11-174O3.1, SUMO1P4, RPS26P6, C8orf48, TBX1, HSPE1P3, RP11-101E5.7, TUBB2BP1, CCNYL1, TULP3, COX20P1, GPR4, RP11-760D2.7, PSMD4P1,
RP11-3J10.7, PODXL, RP11-386G11.11, BCAR1P2, NAP1L1P1, FABP5P7, BMP4, CDH5, ABBA01000934.1, COL13A1, PDGFB, OR7E39P, STATH, TSPAN18, MFAP2, RALA, MANSC1, TPM4, BCAR1, TCF15, HOXD1, HERC2P7, RP11-1012A1.7, RP11-137J7.3, RWDD4P2,
PVR, TMEM88, SMURF2, RPL36AP41, PEAR1, EDN1, NYAP1, RP11-889L3.4, HOXA4, RPL36AP15, CKS1BP3, CDK2AP1, GLCE, ANKRD1, ASAP1, RP11-466H18.1, NT5E, LL0XNC01-221F2.2, HOXA2, PCNPP3, ARSJ, RP11-805F19.4, GBX2, FKBP1C, ABI3BP,
EPHB2, GARIN2, RPSAP52, ANXA2P1, RP13-254B10.1, SNRPFP1, KCTD8, SNCB, ASAP2, UBE2SP1, HMGN2P6, TSLIG3A, ZC3H7B, ENKUR, RAI14, RPS24P13, EIF3FP1, PCDHGA11, MFRP, RANP1, ANP32AP1, GNAI2, CTD-2269E23.2, ANKRD33, RHOT1P3,
FKBP1A, MCFD2, CD99, MARCKS, ANXA5, NRARP, AC113404.1, TMEM233, FBXL7, ANO4, PRRG1, CALU, NHSL1, RP1-317E23.6, ESX1, RAB5C, LRRC71, FRMD4A, DNAJB4, PALM2AKAP2, MCAM, TNFSF18, KHSRPP1, HMGA2, MSANTD3,
AC005740.3, RGS4, ANKRD26P1, AC104843.3, RP11-395L14.13, ZNF705G, PEA15, RP11-510M2.7, CTD-2666L21.3, GAL, CKAP4, RP11-436H11.1, SIRPA, HMGB3P6, CLIP3, BNC1, HSP90B3P, OTOF, ZNF185, MYCT1, RP11-752P2.2, HMGA1, RP11-564C24.1, CEACAM1, TSPY5P,
KIF3C, RHOQP3, HES2, APLP2, PDPN, RP4-576H24.4, RPS26P2, CYTL1, STK32B, AWAT2, HMGB1P4, APP, RTN4, KDELR1, WASF1, GABBR2, ITGA6, PRR11, LOX, CEP55, NLGN4Y, RP11-548K12.10, AC091654.7, SLC4A11, SETP12,
RP11-216L13.17, PLXNA2, SLC30A3, ANLN, CYB5R3, RPL12P25, FDX1P1, RPL12P39, RP11-322E11.6, DBNDD1, HNRNPA3P10, AC108463.2, CPNE2, FOXC2, VKORC1L1, GSTT2, NLN, E2F6P2, RP11-334A14.2, TXNDC2, CD9, PIERCE2, PPP1R13L, EFEMP1, PROCR,
RP4-657E11.10, ARHGAP42P3, DMTN, POPDC3, CLEC14A, CAV2, CAV1, ULBP3, LDLRAD3, CRIM1, FABP5P10, HOXA11, CTXN1, MAP7D3, SHISA4, KIFBP, RP11-566K11.2, CIMAP1D, RHOJ, IPO7, NOVA2, PXDN, AC023283.1, RP1-273G13.1, GREB1L,
RP11-598P20.5, RAC1, ESAM, RP11-382N13.3, RP11-989E6.13, RAB7A, ERG, NANOS3, FJX1, E2F7, IGSF23, CLDN24, TBX18, RPS26P15, DKK1, DAB2, PURG, RP11-58A17.2, CLEC1A, ANXA2P3, YWHAE, NGF, SH3GL1, C1GALT1P2, NACAD,
CLIC4, NEFHP1, IQCJ-SCHIP1, APLN, JCAD, ANXA2, ADAM9, S100A16, MT-ND6, MTUS1, HMGB1P18, WBP1LP2, NID1, CNN2P1, CCIN, MMP1, MTND6P3, PLAC1, PRCP, RP5-961K14.1, VAMP3, PCDHGB7, MARCHF4, NRG3, RP11-85G20.2
